# SODIUM BUTYRATE

Organism: Homo sapiens
Source: Harmonizome dataset DGIdb Drug Targets 2026
Set type: drug
Association: protein-drug associations by data aggregation and curation
Measurement: association by data aggregation

Genes (23):
- ZFP36L2 (ZFP36 like 2 zinc finger CCCH-type)
- TNFSF10 (TNF superfamily member 10)
- SLC25A5 (solute carrier family 25 member 5)
- TSPYL2 (TSPY like 2)
- RBP3 (retinol binding protein 3)
- LIPE (lipase E, hormone sensitive type)
- SLC16A1 (solute carrier family 16 member 1)
- MUC16 (mucin 16, cell surface associated)
- ENO2 (enolase 2)
- SPP1 (secreted phosphoprotein 1)
- GNRH1 (gonadotropin releasing hormone 1)
- GAPDH (glyceraldehyde-3-phosphate dehydrogenase)
- FAS (Fas cell surface death receptor)
- GCG (glucagon)
- TAC1 (tachykinin precursor 1)
- MUC1 (mucin 1, cell surface associated)
- LDLR (low density lipoprotein receptor)
- ITGB2 (integrin subunit beta 2)
- GFAP (glial fibrillary acidic protein)
- TGM2 (transglutaminase 2)
- GSTP1 (glutathione S-transferase pi 1)
- ABCC1 (ATP binding cassette subfamily C member 1 (ABCC1 blood group))
- HDAC1 (histone deacetylase 1)

Link: https://dgidb.org/results?searchType=drug&searchTerms=SODIUM BUTYRATE
